mesonephric epithelium development (GO:0072163)
Mus musculus, miEAA, GO Annotations indirect mature

microRNAs (1):
mmu-miR-7b-5p
